# establishment of epithelial cell apical/basal polarity

Organism: Canis lupus familiaris
Source: Gene Ontology annotations
Aspect: biological process
Evidence codes: IBA biological aspect of ancestor; IEA electronic annotation; ISS sequence or structural similarity

The specification and formation of the apicobasal polarity of an epithelial cell.

Genes annotated directly (4):
- CDC42 (cell division cycle 42): involved in, ISS
- MYO9A (myosin IXA): involved in, IBA; IEA
- RHOA (ras homolog family member A): involved in, ISS
- SYNE4 (spectrin repeat containing nuclear envelope family member 4): involved in, IBA; IEA

Genes annotated directly: involved in, IEA (4):
CAMSAP3, SH3BP1, OPHN1, NHERF1

Identifier: GO:0045198
Parent terms: is a polarized epithelial cell differentiation; is a establishment of apical/basal cell polarity; is a establishment or maintenance of epithelial cell apical/basal polarity; is a establishment of epithelial cell polarity
